REEP5 (Homo sapiens): relations recorded in curated interaction databases

REEP5 interacts with AAAS (BioGRID) [PMID 34079125]; ABCC4 (IntAct/BioGRID) [PMID 28514442, 33961781]; ABHD4 (IntAct/BioGRID) [PMID 32296183]; ACBD3 (BioGRID) [PMID 34079125]; ACIN1 (BioGRID) [PMID 35831314]; ACSL3 (IntAct/BioGRID) [PMID 26496610, 34079125]; ADCY9 (BioGRID) [PMID 34079125]; ADORA2B (BioGRID) [PMID 33961781]; ADPGK (BioGRID) [PMID 33961781]; AGPAT4 (BioGRID) [PMID 33961781]; AKAP1 (IntAct/BioGRID) [PMID 28514442]; ALDH3A2 (BioGRID) [PMID 34079125]; ANKLE2 (BioGRID) [PMID 34079125]; APEX1 (BioGRID) [PMID 28986522]; ARFGAP1 (BioGRID) [PMID 21988832]; ARFIP2 (IntAct/BioGRID) [PMID 32296183]; ARHGAP1 (BioGRID) [PMID 34079125]; ARL6IP1 (BioGRID) [PMID 35271311]; ARL6IP5 (BioGRID) [PMID 33961781, 34079125]; ATL1 (BioGRID) [PMID 34079125]; ATL2 (BioGRID) [PMID 33961781, 34079125]; ATL3 (BioGRID) [PMID 35271311]; ATP13A1 (BioGRID) [PMID 34079125]; ATP1B3 (IntAct/BioGRID) [PMID 26186194, 28514442, 33961781]; ATP2A1 (BioGRID) [PMID 34079125].
REEP5 interacts with ATP2B1 (BioGRID) [PMID 34079125]; ATP5MK (IntAct/BioGRID) [PMID 26496610]; ATP6AP2 (BioGRID) [PMID 34079125]; ATP6V0A2 (IntAct/BioGRID) [PMID 26496610]; ATP6V0E1 (IntAct/BioGRID) [PMID 28514442, 33961781]; AUP1 (BioGRID) [PMID 34079125]; B3GALT6 (BioGRID) [PMID 34079125]; BCAP31 (BioGRID) [PMID 34079125]; BRD7 (IntAct/BioGRID) [PMID 26496610]; C19orf25 (BioGRID) [PMID 34079125]; C20orf141 (BioGRID) [PMID 33961781]; C3AR1 (IntAct/BioGRID) [PMID 28514442, 33961781]; C6orf47 (BioGRID) [PMID 34079125]; CACFD1 (BioGRID) [PMID 33961781]; CALM1 (BioGRID) [PMID 35271311]; CALM2 (BioGRID) [PMID 35271311]; CALM3 (BioGRID) [PMID 35271311]; CAMLG (BioGRID) [PMID 34079125]; CAMSAP1 (BioGRID) [PMID 34079125]; CANX (IntAct/BioGRID) [PMID 29568061, 34079125]; CAVIN2 (BioGRID) [PMID 35831314]; CC2D1A (BioGRID) [PMID 35831314]; CCDC47 (BioGRID) [PMID 34079125]; CDCA3 (BioGRID) [PMID 34079125]; CDK5RAP3 (BioGRID) [PMID 34079125].
REEP5 interacts with CDKAL1 (BioGRID) [PMID 34079125]; CFTR (IntAct) [PMID 36012204]; CHMP7 (BioGRID) [PMID 34079125]; CHRM5 (IntAct/BioGRID) [PMID 28298427]; CISD2 (BioGRID) [PMID 34079125]; CKAP4 (BioGRID) [PMID 34079125]; CLCC1 (BioGRID) [PMID 34079125]; CLEC5A (IntAct/BioGRID) [PMID 26186194, 28514442, 33961781]; CLMN (BioGRID) [PMID 34079125]; CMTM5 (BioGRID) [PMID 33961781]; CNIH4 (BioGRID) [PMID 34079125]; CNOT1 (IntAct/BioGRID) [PMID 26496610]; COIL (BioGRID) [PMID 34079125]; COPA (BioGRID) [PMID 35271311]; COPB2 (BioGRID) [PMID 35271311]; COPE (BioGRID) [PMID 35271311]; CYB5A (BioGRID) [PMID 34079125]; CYB5R3 (BioGRID) [PMID 33961781]; DAZAP2 (BioGRID) [PMID 33961781]; DDHD2 (BioGRID) [PMID 34079125]; DDRGK1 (BioGRID) [PMID 34079125]; DERL1 (BioGRID) [PMID 34079125]; DERL2 (IntAct/BioGRID) [PMID 26496610, 33961781]; DGKH (IntAct/BioGRID) [PMID 26496610]; DHCR24 (BioGRID) [PMID 26186194, 33961781].
REEP5 interacts with DHCR7 (BioGRID) [PMID 34079125]; DHRS7 (BioGRID) [PMID 34079125]; DNAJC1 (BioGRID) [PMID 34079125]; DNAJC8 (IntAct/BioGRID) [PMID 26496610]; DOCK6 (IntAct/BioGRID) [PMID 26496610]; DOLPP1 (BioGRID) [PMID 34079125]; E2F6 (IntAct) [PMID 12004135]; EBP (IntAct/BioGRID) [PMID 28514442]; EI24 (BioGRID) [PMID 34079125]; EIF2AK3 (BioGRID) [PMID 34079125]; ELOVL5 (BioGRID) [PMID 34079125]; EMC6 (BioGRID) [PMID 33961781]; EMC8 (BioGRID) [PMID 34079125]; EMD (BioGRID) [PMID 34079125]; ERGIC1 (BioGRID) [PMID 34079125]; ESYT1 (BioGRID) [PMID 33961781, 34079125, 35271311]; ESYT2 (BioGRID) [PMID 33961781, 34079125]; FAF2 (BioGRID) [PMID 34079125]; FAM210B (IntAct/BioGRID) [PMID 28514442, 33961781]; FAM241A (IntAct/BioGRID) [PMID 28514442, 33961781]; FAM241B (IntAct/BioGRID) [PMID 28514442, 33961781]; FAM3C (IntAct/BioGRID) [PMID 28514442, 33961781]; FKBP8 (BioGRID) [PMID 34079125]; FNDC3A (BioGRID) [PMID 34079125]; FPR2 (IntAct/BioGRID) [PMID 28514442, 33961781].
REEP5 interacts with GALNT1 (BioGRID) [PMID 33961781]; GALNT16 (IntAct/BioGRID) [PMID 28514442, 33961781]; GALNT2 (IntAct/BioGRID) [PMID 26496610, 33961781]; GALNT7 (IntAct/BioGRID) [PMID 28514442, 33961781]; GCGR (BioGRID) [PMID 33961781]; GDE1 (IntAct/BioGRID) [PMID 26186194, 28514442, 33961781]; GJD3 (BioGRID) [PMID 34079125]; GOLGA3 (BioGRID) [PMID 34079125]; GOLGA4 (BioGRID) [PMID 34079125]; GOLGA5 (BioGRID) [PMID 34079125]; GOLT1B (IntAct/BioGRID) [PMID 26496610, 33961781]; GORASP2 (BioGRID) [PMID 34079125]; GPAT3 (BioGRID) [PMID 34079125]; GPAT4 (BioGRID) [PMID 34079125]; GPC3 (BioGRID) [PMID 33961781]; GPR107 (IntAct/BioGRID) [PMID 28514442]; GPR108 (BioGRID) [PMID 33961781]; GPR52 (BioGRID) [PMID 26186194]; GPR84 (BioGRID) [PMID 26186194]; GRAMD1A (BioGRID) [PMID 34079125]; GRAMD4 (BioGRID) [PMID 34079125]; GTF2H1 (BioGRID) [PMID 21988832]; GTF2H4 (BioGRID) [PMID 33961781]; H2BC5 (BioGRID) [PMID 34079125]; H3C1 (BioGRID) [PMID 34079125].
REEP5 interacts with H3C10 (BioGRID) [PMID 34079125]; H3C11 (BioGRID) [PMID 34079125]; H3C12 (BioGRID) [PMID 34079125]; H3C2 (BioGRID) [PMID 34079125]; H3C3 (BioGRID) [PMID 34079125]; H3C4 (BioGRID) [PMID 34079125]; H3C6 (BioGRID) [PMID 34079125]; H3C7 (BioGRID) [PMID 34079125]; H3C8 (BioGRID) [PMID 34079125]; H4C1 (BioGRID) [PMID 34079125]; H4C11 (BioGRID) [PMID 34079125]; H4C12 (BioGRID) [PMID 34079125]; H4C13 (BioGRID) [PMID 34079125]; H4C14 (BioGRID) [PMID 34079125]; H4C15 (BioGRID) [PMID 34079125]; H4C16 (BioGRID) [PMID 34079125]; H4C2 (BioGRID) [PMID 34079125]; H4C3 (BioGRID) [PMID 34079125]; H4C4 (BioGRID) [PMID 34079125]; H4C5 (BioGRID) [PMID 34079125]; H4C6 (BioGRID) [PMID 34079125]; H4C8 (BioGRID) [PMID 34079125]; H4C9 (BioGRID) [PMID 34079125]; HACD3 (BioGRID) [PMID 34079125]; HM13 (BioGRID) [PMID 34079125].
REEP5 interacts with HMOX2 (BioGRID) [PMID 34079125]; HNRNPL (BioGRID) [PMID 28611215]; HSD17B11 (BioGRID) [PMID 34079125]; HSD17B12 (BioGRID) [PMID 34079125]; HSD17B2 (BioGRID) [PMID 33961781]; HSD3B7 (BioGRID) [PMID 34079125]; HSPA1A (BioGRID) [PMID 34079125]; HSPA1B (BioGRID) [PMID 34079125]; HSPA7 (BioGRID) [PMID 34079125]; HSPA8 (BioGRID) [PMID 32687490]; IFITM3 (BioGRID) [PMID 33961781, 34709727]; IFNA21 (IntAct/BioGRID) [PMID 28514442, 33961781]; IGF2R (BioGRID) [PMID 34079125]; IMPACT (IntAct/BioGRID) [PMID 26496610]; INF2 (BioGRID) [PMID 34079125]; ISG15 (IntAct) [PMID 26259872]; ITGB1 (BioGRID) [PMID 34079125]; ITPR2 (BioGRID) [PMID 34079125]; ITPR3 (BioGRID) [PMID 34079125]; JPH1 (BioGRID) [PMID 34079125]; KDELR3 (BioGRID) [PMID 33961781]; KDM2A (IntAct/BioGRID) [PMID 26496610]; KDSR (IntAct/BioGRID) [PMID 28514442, 33961781]; KIF20A (BioGRID) [PMID 31586073]; KLRF1 (IntAct/BioGRID) [PMID 26186194, 28514442, 33961781].
REEP5 interacts with KRTCAP2 (BioGRID) [PMID 33961781]; KRTCAP3 (BioGRID) [PMID 33961781]; KTN1 (BioGRID) [PMID 34079125]; LAMP3 (BioGRID) [PMID 34079125]; LAPTM5 (BioGRID) [PMID 33961781]; LBR (BioGRID) [PMID 34079125]; LEMD3 (BioGRID) [PMID 34079125]; LETMD1 (IntAct) [PMID 16762630]; LHFPL5 (BioGRID) [PMID 33961781]; LITAF (IntAct/BioGRID) [PMID 28514442, 33961781]; LMAN1 (BioGRID) [PMID 34079125]; LMF2 (BioGRID) [PMID 34079125]; LMNB1 (BioGRID) [PMID 34079125]; LNPK (BioGRID) [PMID 34079125]; LPAR1 (BioGRID) [PMID 26186194, 33961781]; LPCAT1 (BioGRID) [PMID 34079125]; LRRC59 (IntAct/BioGRID) [PMID 30021884, 34079125]; LSG1 (BioGRID) [PMID 34079125]; MACO1 (BioGRID) [PMID 34079125]; MAGED2 (BioGRID) [PMID 34079125]; MALL (BioGRID) [PMID 33961781]; MBOAT2 (BioGRID) [PMID 34079125]; MCAT (BioGRID) [PMID 26496610]; MED17 (IntAct/BioGRID) [PMID 26496610]; MEP1B (IntAct) [PMID 27180358].
REEP5 interacts with MFN2 (IntAct/BioGRID) [PMID 28514442, 33961781]; MGAT2 (BioGRID) [PMID 33961781]; MIA3 (BioGRID) [PMID 34079125]; MMGT1 (BioGRID) [PMID 34079125]; MOG (BioGRID) [PMID 33961781]; MORF4L1 (BioGRID) [PMID 33961781]; MOSPD2 (BioGRID) [PMID 34079125]; MT-ATP6 (IntAct) [PMID 26496610]; MTCL3 (IntAct/BioGRID) [PMID 28514442, 33961781]; MTDH (BioGRID) [PMID 34079125]; MTHFSD (IntAct/BioGRID) [PMID 26496610]; MXRA7 (BioGRID) [PMID 34079125]; MYO1C (BioGRID) [PMID 34079125]; MYO1E (BioGRID) [PMID 35831314]; NBAS (BioGRID) [PMID 34079125]; NCAM1 (IntAct/BioGRID) [PMID 28514442, 33961781]; NDC1 (BioGRID) [PMID 34079125]; NEMP1 (BioGRID) [PMID 34079125]; NSDHL (BioGRID) [PMID 34079125]; NUDT3 (IntAct/BioGRID) [PMID 21900206]; NUP155 (BioGRID) [PMID 34079125]; NUP42 (BioGRID) [PMID 34079125]; NUP98 (BioGRID) [PMID 34079125]; ODR4 (BioGRID) [PMID 33961781]; OSBPL11 (BioGRID) [PMID 34079125].
REEP5 interacts with OSBPL8 (BioGRID) [PMID 34079125]; OSBPL9 (BioGRID) [PMID 34079125]; OTULINL (BioGRID) [PMID 31056421]; OVOL2 (BioGRID) [PMID 35896951]; P2RY6 (IntAct/BioGRID) [PMID 30833792]; PBX3 (IntAct/BioGRID) [PMID 32296183]; PBXIP1 (BioGRID) [PMID 34079125]; PDE3B (BioGRID) [PMID 34079125]; PDZD8 (BioGRID) [PMID 33961781, 34079125]; PEBP1 (BioGRID) [PMID 34079125]; PGRMC1 (BioGRID) [PMID 34079125]; PGRMC2 (BioGRID) [PMID 34079125]; PHAX (BioGRID) [PMID 35831314]; PILRB (BioGRID) [PMID 33961781]; PITPNC1 (IntAct/BioGRID) [PMID 32296183]; PKMYT1 (BioGRID) [PMID 34079125]; PLP1 (IntAct/BioGRID) [PMID 28514442, 33961781]; PLSCR1 (IntAct/BioGRID) [PMID 28514442, 33961781]; POLR2B (BioGRID) [PMID 35831314]; POM121C (BioGRID) [PMID 34079125]; POR (BioGRID) [PMID 34079125]; PRAF2 (IntAct/BioGRID) [PMID 28514442, 33961781, 34079125]; PREB (BioGRID) [PMID 34079125]; PSRC1 (IntAct/BioGRID) [PMID 26496610]; PTPN1 (BioGRID) [PMID 34079125].
REEP5 interacts with RAB35 (BioGRID) [PMID 34079125]; RAB3B (BioGRID) [PMID 34079125]; RAB3GAP1 (BioGRID) [PMID 34079125]; RAB3GAP2 (BioGRID) [PMID 34079125]; RAB5B (BioGRID) [PMID 21988832]; RAB7A (BioGRID) [PMID 29360040, 34432599]; RABAC1 (IntAct/BioGRID) [PMID 21900206, 28514442, 33961781, 35271311]; RABL3 (BioGRID) [PMID 34079125]; RBBP4 (BioGRID) [PMID 35831314]; REEP1 (BioGRID) [PMID 33961781]; REEP2 (BioGRID) [PMID 34079125]; REEP4 (BioGRID) [PMID 33961781, 34079125]; REEP6 (IntAct/BioGRID) [PMID 26496610, 28514442, 33961781, 34079125]; RER1 (BioGRID) [PMID 34079125]; RETREG1 (BioGRID) [PMID 34079125]; RETREG2 (BioGRID) [PMID 34079125]; RETREG3 (IntAct/BioGRID) [PMID 26186194, 28514442, 33961781, 34079125]; RGS2 (IntAct/BioGRID) [PMID 21900206]; RHOA (BioGRID) [PMID 31871319]; RIGI (BioGRID) [PMID 32513696]; RINT1 (BioGRID) [PMID 34079125]; RNF31 (IntAct/BioGRID) [PMID 30561431]; RNF4 (BioGRID) [PMID 29180619]; RNFT1 (IntAct/BioGRID) [PMID 28514442, 33961781]; RPL31 (BioGRID) [PMID 35831314].
REEP5 interacts with RPL6 (BioGRID) [PMID 34079125]; RPN1 (BioGRID) [PMID 34079125]; RPN2 (BioGRID) [PMID 34079125, 36168628]; RPS9 (BioGRID) [PMID 34079125]; RRBP1 (BioGRID) [PMID 34079125]; RTN1 (BioGRID) [PMID 34079125]; RTN3 (BioGRID) [PMID 34079125, 35271311]; RTN4 (BioGRID) [PMID 33961781, 34079125, 35271311]; RTP2 (BioGRID) [PMID 33961781]; SAYSD1 (BioGRID) [PMID 33961781]; SCAMP1 (IntAct/BioGRID) [PMID 28514442, 33961781]; SCAMP2 (IntAct/BioGRID) [PMID 26496610, 33961781]; SCAMP4 (IntAct/BioGRID) [PMID 26496610, 28514442, 33961781]; SCFD1 (BioGRID) [PMID 34079125]; SEC22B (BioGRID) [PMID 34079125]; SEC23IP (BioGRID) [PMID 34079125]; SEC62 (BioGRID) [PMID 34079125]; SEC63 (BioGRID) [PMID 34079125]; SENP2 (BioGRID) [PMID 34079125]; SGCZ (IntAct/BioGRID) [PMID 26186194, 28514442, 33961781]; SH3BGRL (IntAct/BioGRID) [PMID 31980649]; SIRT2 (BioGRID) [PMID 34079125]; SLC12A2 (BioGRID) [PMID 34079125]; SLC27A4 (BioGRID) [PMID 34079125]; SLC2A8 (BioGRID) [PMID 33961781].
REEP5 interacts with SLC31A2 (BioGRID) [PMID 33961781]; SLC33A1 (BioGRID) [PMID 34079125]; SLC35F2 (BioGRID) [PMID 33961781]; SMARCA4 (IntAct/BioGRID) [PMID 26496610]; SMCR8 (BioGRID) [PMID 34079125]; SMPD2 (BioGRID) [PMID 33961781]; SMPD4 (BioGRID) [PMID 34079125]; SNAP47 (BioGRID) [PMID 34079125]; SNX1 (IntAct/BioGRID) [PMID 32296183]; SNX19 (BioGRID) [PMID 34079125]; SPART (BioGRID) [PMID 33961781]; SPAST (IntAct) [PMID 23969831]; SRPRA (BioGRID) [PMID 34079125]; SRPRB (BioGRID) [PMID 34079125]; SRSF6 (BioGRID) [PMID 35831314]; SSR1 (BioGRID) [PMID 34079125]; STBD1 (BioGRID) [PMID 34079125]; STIM1 (BioGRID) [PMID 34079125]; STIM2 (BioGRID) [PMID 34079125]; STUM (BioGRID) [PMID 33961781]; STX18 (BioGRID) [PMID 34079125]; STX5 (BioGRID) [PMID 34079125]; SUN1 (BioGRID) [PMID 34079125]; SYAP1 (BioGRID) [PMID 34079125]; SYNE1 (BioGRID) [PMID 34079125].
REEP5 interacts with SYNE2 (BioGRID) [PMID 34079125]; SYS1 (BioGRID) [PMID 33961781]; TACC1 (BioGRID) [PMID 34079125]; TASOR (IntAct/BioGRID) [PMID 30021884]; TCOF1 (BioGRID) [PMID 35831314]; TCTN3 (IntAct/BioGRID) [PMID 26638075]; TEX2 (BioGRID) [PMID 34079125]; TEX264 (BioGRID) [PMID 34079125]; TGOLN2 (BioGRID) [PMID 35696571]; THRAP3 (BioGRID) [PMID 35831314]; TM4SF18 (IntAct/BioGRID) [PMID 28514442, 33961781]; TMEM128 (IntAct/BioGRID) [PMID 28514442, 33961781]; TMEM131 (BioGRID) [PMID 34079125]; TMEM160 (BioGRID) [PMID 33961781]; TMEM161A (BioGRID) [PMID 33961781]; TMEM167B (BioGRID) [PMID 33961781]; TMEM170A (BioGRID) [PMID 33961781]; TMEM185A (BioGRID) [PMID 33961781]; TMEM199 (BioGRID) [PMID 34079125]; TMEM208 (BioGRID) [PMID 33961781]; TMEM209 (BioGRID) [PMID 34079125]; TMEM238L (IntAct) [PMID 33112233]; TMEM33 (BioGRID) [PMID 34079125]; TMEM43 (BioGRID) [PMID 33961781]; TMEM68 (IntAct/BioGRID) [PMID 28514442, 33961781].
REEP5 interacts with TMEM97 (BioGRID) [PMID 34079125]; TMPO (BioGRID) [PMID 34079125]; TMPPE (IntAct/BioGRID) [PMID 28514442]; TMUB2 (IntAct/BioGRID) [PMID 28514442, 33961781]; TMX1 (BioGRID) [PMID 34079125]; TNFRSF10B (BioGRID) [PMID 26186194]; TNIP2 (BioGRID) [PMID 27609421]; TOR1AIP1 (BioGRID) [PMID 34079125]; TOR1AIP2 (BioGRID) [PMID 34079125]; TRIM13 (BioGRID) [PMID 34079125]; TRIM67 (BioGRID) [PMID 36215168]; TSPAN11 (IntAct/BioGRID) [PMID 28514442, 33961781]; TSPAN15 (BioGRID) [PMID 33961781]; TSPAN2 (BioGRID) [PMID 33961781]; TUBA1C (BioGRID) [PMID 34079125]; UBAC2 (BioGRID) [PMID 34079125]; UBB (BioGRID) [PMID 34079125]; UBE2J1 (BioGRID) [PMID 34079125]; UBXN4 (BioGRID) [PMID 34079125]; UBXN8 (BioGRID) [PMID 34079125]; UFL1 (BioGRID) [PMID 34079125]; UFSP2 (BioGRID) [PMID 33961781]; USE1 (BioGRID) [PMID 34079125]; VAPA (BioGRID) [PMID 34079125]; VAPB (BioGRID) [PMID 34079125].
REEP5 interacts with VEZT (BioGRID) [PMID 34079125]; VIPR1 (BioGRID) [PMID 33961781]; VKORC1 (BioGRID) [PMID 21103663]; VMP1 (BioGRID) [PMID 34079125]; VPS13A (BioGRID) [PMID 34079125]; VRK2 (BioGRID) [PMID 34079125]; WDR41 (BioGRID) [PMID 34079125]; YBX3 (BioGRID) [PMID 35831314]; YIF1A (BioGRID) [PMID 34079125]; YIPF5 (BioGRID) [PMID 33961781]; YKT6 (BioGRID) [PMID 34079125]; YWHAB (BioGRID) [PMID 35271311]; ZC3HAV1 (BioGRID) [PMID 34079125]; ZDHHC7 (BioGRID) [PMID 26186194]; ZFYVE27 (IntAct/BioGRID) [PMID 23969831, 34079125]; ZMYM3 (IntAct/BioGRID) [PMID 26496610]; ZW10 (BioGRID) [PMID 34079125].
REEP5 is in a complex with ZFYVE27 (CORUM) [PMID 24668814].